# negative regulation of amyloid precursor protein biosynthetic process

Organism: Rattus norvegicus
Source: Gene Ontology annotations
Aspect: biological process
Evidence codes: IBA biological aspect of ancestor; IMP mutant phenotype; ISO sequence orthology; ISS sequence or structural similarity

Any process that stops, prevents, or reduces the frequency, rate or extent of the chemical reactions and pathways resulting in the formation of amyloid precursor protein (APP), the precursor of amyloid-beta.

Genes annotated directly (7):
- Bace2 (beta-secretase 2): involved in, ISS; ISO
- Itm2c (integral membrane protein 2C): involved in, IBA
- Abca7 (ATP binding cassette subfamily A member 7): involved in, ISS; ISO
- Aatf (apoptosis antagonizing transcription factor): acts upstream of or within, ISO
- Ago2 (argonaute RISC catalytic component 2): involved in, IMP (has input App) PMID:20395292
- Mir101a (microRNA 101a): involved in, IMP (has input App; occurs in hippocampal neuron) PMID:20395292
- Itm2b (integral membrane protein 2B): involved in, ISS; IBA; ISO

Genes annotated directly: involved in, ISO (11):
Adam10, Mir144, Mir20a, Gdpd5, Mir17, Mir455, Mir31, Mir153, Mir323, Mir298, Mir106a

Identifier: GO:0042985
Synonyms: down regulation of amyloid precursor protein biosynthetic process; down-regulation of amyloid precursor protein biosynthetic process; downregulation of amyloid precursor protein biosynthetic process; negative regulation of amyloid precursor protein anabolism; negative regulation of amyloid precursor protein biosynthesis; negative regulation of amyloid precursor protein formation
Parent terms: is a negative regulation of glycoprotein biosynthetic process; is a regulation of amyloid precursor protein biosynthetic process
Regulates: negatively regulates amyloid precursor protein biosynthetic process
